# rstA iModulon

Organism: Salmonella enterica Typhimurium LT2
Source: iModulonDB, dataset core
Method: independent component analysis of an RNA expression compendium
Expression variance explained: 0.24%

Member genes:
- narI (STM1761): nitrate reductase 1, cytochrome b(NR), gamma subunit [Energy production and conversion]
- narJ (STM1762): nitrate reductase 1, delta subunit [Energy production and conversion]
- narH (STM1763): nitrate reductase 1, FeS (beta) subunit [Energy production and conversion]
- narG (STM1764): nitrate reductase 1, alpha subunit [Energy production and conversion]
- narK (STM1765): MFS superfamily nitrite extrusion protein [Inorganic ion transport and metabolism]

Regulator: rstA
Category: Uncharacterized
Overlap with the known regulon: precision 50%, recall 80%
